Organism: Mus musculus
Source: miEAA, miRTarBase mature

microRNAs (21):
mmu-miR-10a-5p, mmu-miR-10b-5p, mmu-miR-1195, mmu-miR-1199-5p, mmu-miR-139-5p, mmu-miR-17-5p, mmu-miR-1946a, mmu-miR-223-3p, mmu-miR-298-5p, mmu-miR-3082-5p, mmu-miR-3089-5p, mmu-miR-339-5p, mmu-miR-340-5p, mmu-miR-5135, mmu-miR-546, mmu-miR-665-3p, mmu-miR-669f-3p, mmu-miR-706, mmu-miR-709, mmu-miR-759, mmu-miR-804

microRNA set: Mga
